positive regulation of insulin secretion
Rattus norvegicus, Gene Ontology annotations

Any process that activates or increases the frequency, rate or extent of the regulated release of insulin.

Identifier: GO:0032024
Synonyms: up regulation of insulin secretion; up-regulation of insulin secretion; upregulation of insulin secretion
Parent terms: is a positive regulation of protein secretion; is a regulation of insulin secretion; is a positive regulation of peptide hormone secretion
Regulates: positively regulates insulin secretion
Child terms with annotated genes: positive regulation of insulin secretion involved in cellular response to glucose stimulus (62)
Aspect: biological process
Evidence codes: IBA biological aspect of ancestor; IDA direct assay; IEA electronic annotation; IEP expression pattern; IMP mutant phenotype; ISO sequence orthology; ISS sequence or structural similarity

Genes annotated directly (46):
- Aacs (acetoacetyl-CoA synthetase): involved in, IMP PMID:17724028; IBA
- Abat (4-aminobutyrate aminotransferase): involved in, IMP PMID:20695849
- Acsl4 (acyl-CoA synthetase long-chain family member 4): involved in, IMP PMID:23766516
- Bad (BCL2-associated agonist of cell death): involved in, ISS; ISO
- Cacna1c (calcium voltage-gated channel subunit alpha1 C): involved in, IMP PMID:18562674
- Capn10 (calpain 10): involved in, ISO
- Cask (calcium/calmodulin dependent serine protein kinase): involved in, IMP PMID:24140090
- Casr (calcium-sensing receptor): involved in, IMP PMID:22566534
- Cd38 (CD38 molecule): involved in, IMP PMID:9664081
- Doc2b (double C2 domain beta): involved in, ISS; ISO
- Ffar1 (free fatty acid receptor 1): involved in, IMP PMID:16081037; ISS; IBA; ISO
- Gck (glucokinase): acts upstream of or within, ISO | involved in, IDA PMID:17028192; IDA PMID:17360975; ISS; ISO
- Ghrl (ghrelin and obestatin prepropeptide): involved in, IDA PMID:11756331
- Gip (gastric inhibitory polypeptide): involved in, IMP PMID:8958204
- Gipr (gastric inhibitory polypeptide receptor): involved in, IMP PMID:11014226
- Gja1 (gap junction protein, alpha 1): involved in, IMP PMID:24301293
- Glp1r (glucagon-like peptide 1 receptor): involved in, IDA PMID:12093887
- Glrx (glutaredoxin): involved in, IMP PMID:19299446
- Glud1 (glutamate dehydrogenase 1): acts upstream of or within, ISO | involved in, ISO
- Glul (glutamate-ammonia ligase): involved in, IMP PMID:12575909
- Gper1 (G protein-coupled estrogen receptor 1): involved in, ISS; ISO
- Hnf1a (HNF1 homeobox A): involved in, IEP PMID:10944108
- Isl1 (ISL LIM homeobox 1): involved in, IMP PMID:11978636; IMP PMID:29678908; IEA; ISO
- Jak2 (Janus kinase 2): involved in, IMP PMID:16597920
- Lrrc8a (leucine rich repeat containing 8 VRAC subunit A): involved in, ISS; IEA; ISO
- Myrip (myosin VIIA and Rab interacting protein): involved in, IMP PMID:17827149
- Neurod1 (neuronal differentiation 1): involved in, ISO
- Nkx6-1 (NK6 homeobox 1): involved in, IMP PMID:15883383
- Nlgn2 (neuroligin 2): involved in, IMP PMID:18755801; IDA PMID:22528485; IEA; ISO
- Nnat (neuronatin): acts upstream of or within, ISO | involved in, IBA
- Nr0b2 (nuclear receptor subfamily 0, group B, member 2): involved in, IMP PMID:17259388
- Oga (O-GlcNAcase): involved in, IMP PMID:17095531
- Pck2 (phosphoenolpyruvate carboxykinase 2 (mitochondrial)): involved in, IMP PMID:19635791
- Pdx1 (pancreatic and duodenal homeobox 1): involved in, IMP PMID:18439098; ISS; IEA; ISO
- Pfkfb1 (6-phosphofructo-2-kinase/fructose-2,6-biphosphatase 1): involved in, IMP PMID:16980436
- Psmd9 (proteasome 26S subunit, non-ATPase 9): involved in, IDA PMID:10567574
- Ptbp1 (polypyrimidine tract binding protein 1): involved in, IMP PMID:15039777
- Sirt3 (sirtuin 3): involved in, IMP PMID:23397292
- Slc30a8 (solute carrier family 30 member 8): involved in, IMP PMID:19479076
- Snap25 (synaptosome associated protein 25): involved in, IEP PMID:15042624
- Sox4 (SRY-box transcription factor 4): involved in, ISO
- Tardbp (TAR DNA binding protein): involved in, IMP PMID:21127054
- Tm7sf3 (transmembrane 7 superfamily member 3): involved in, ISS; IEA; ISO
- Trh (thyrotropin releasing hormone): involved in, IDA PMID:16118471
- Trpm2 (transient receptor potential cation channel, subfamily M, member 2): involved in, IMP PMID:16601673
- Ucn3 (urocortin 3): involved in, IMP PMID:17360501; IEA; ISO

Genes annotated directly: involved in, IEA; ISO (7):
Blk, Irs2, Mcu, Rbp4, Rph3al, Sirt6, Tcf7l2

Genes annotated directly: acts upstream of or within, ISO (5):
Gpr39 Gpr68 Pfkm Prkce Serp1

Further genes annotated to more specific terms (56):
Abcc8 Abcg1 Adcy8 Agt Aldoa Arrb1 Atg7 Baiap3 C1qtnf12 C2cd2l Cacna1d Cacna1e Cacna2d1 Cacng4 Camk2n1 Camp Cartpt Crh Dynll1 Efna5 Fto Gcg Gnas Gpld1 Gpr27
Gprc6a Hcfc1 Hif1a Kif5b Lepr Lrp1 Mlxipl Mpc2 Mrgpre Myh9 Nadk Ncoa6 Nr1h4 Osbp Oxct1 Pla2g6 Ppard Ppp3cb Prkn Rac1 Rfx6 RT1-Db1 Sirt1 Slc25a12 Slc2a2
Stx4 Sybu Trpa1 Trpm4 Trpm5 Vsnl1
